Mayer-Rokitansky-Kuster-Hauser syndrome
Homo sapiens, Rat Genome Database disease ontology annotations

A syndrome characterized by aplasia of the uterus and upper part of the vagina in patients with normal secondary sex characteristics and a 46,XX karyotype.

Identifier: DOID:0112177
Synonyms: MRK anomaly; MRKH anomaly; MRKH syndrome; Mullerian Aplasia; MULLERIAN APLASIA/DYSGENESIS; Mullerian duct failure
Parent terms: is a syndrome; is a Congenital Abnormalities; is a 46, XX Disorders of Sex Development
Child terms with annotated genes: Mayer-Rokitansky-Kuster-Hauser syndrome type 1 (2)
Evidence codes: IAGP association of genotype and phenotype

Genes annotated directly (8):
- AR (androgen receptor): IAGP from ClinVar PMID:10458483; IAGP from ClinVar PMID:10571951; IAGP from ClinVar PMID:10690872; 3 more
- CHD7 (chromodomain helicase DNA binding protein 7): IAGP from ClinVar PMID:25741868
- DHX37 (DEAH-box helicase 37): IAGP from ClinVar PMID:25741868
- GREB1L (GREB1 like retinoic acid receptor coactivator): IAGP from ClinVar PMID:25741868
- HNRNPCL1 (heterogeneous nuclear ribonucleoprotein C like 1): IAGP from ClinVar PMID:25741868
- NR5A1 (nuclear receptor subfamily 5 group A member 1): IAGP from ClinVar PMID:17656604; IAGP from ClinVar PMID:25741868
- NSD2 (nuclear receptor binding SET domain protein 2): IAGP from ClinVar PMID:25741868
- SRD5A2 (steroid 5 alpha-reductase 2): IAGP from ClinVar PMID:10718838; IAGP from ClinVar PMID:10999800; IAGP from ClinVar PMID:25741868

Further genes annotated to more specific terms (1):
ANAPC10
